Organism: Drosophila melanogaster
Source: Gene Ontology annotations
Aspect: biological process
Further genes annotated only to more specific terms: 569
Evidence codes: IEA electronic annotation

Genes annotated directly: involved in, IEA (4):
- CG10340 (uncharacterized protein)
- CG10958 (uncharacterized protein)
- Tsp3A (Tetraspanin 3A)
- Tsp86D (Tetraspanin 86D)

GO term: protein-containing complex assembly
The aggregation, arrangement and bonding together of a set of macromolecules to form a protein-containing complex.
Identifier: GO:0065003
Synonyms: cellular protein complex assembly
Parent terms: is a cellular component assembly; is a protein-containing complex organization
Child terms with annotated genes: SRP-dependent cotranslational protein targeting to membrane, signal sequence recognition (10); tubulin complex assembly (9); signal complex assembly (1); NADH dehydrogenase complex assembly (22); SCF complex assembly (1); COP9 signalosome assembly (2); synaptic vesicle priming (17); cytochrome complex assembly (35); protein-RNA complex assembly (163); myosin filament assembly (6); mitochondrial respiratory chain complex assembly (68); respiratory chain complex II assembly (5); SNARE complex assembly (1); SAGA complex assembly (1); dosage compensation complex assembly (2); proteasome assembly (12); pore complex assembly (4); COPII vesicle coat assembly (3); clathrin coat assembly (4); chaperone-mediated protein complex assembly (8); protein polymerization (47); protein complex oligomerization (19); kinetochore assembly (13); dense core granule priming (1); protein-DNA complex assembly (129); protein-lipid complex assembly (1); proton-transporting two-sector ATPase complex assembly (15); mitochondrial outer membrane translocase complex assembly (3); axonemal dynein complex assembly (35); DNA repair complex assembly (3); integrator complex assembly (1); exon-exon junction complex assembly (1); Y-shaped link assembly (5); RNA polymerase I assembly (1); RNA polymerase II core complex assembly (1); RNA polymerase III assembly (1)
